Organism: Homo sapiens
Source: Harmonizome dataset ENCODE Transcription Factor Targets (part 1 of 2)
Set type: transcription factor
Association: target gene-transcription factor associations by binding of transcription factor near transcription start site of gene
Measurement: transcription factor DNA-binding by ChIP-seq

Genes (3454):
A2ML1, AAMDC, AAR2, AARS1, AASDH, AATF, ABCA12, ABCA6, ABCA7, ABCB6, ABCC10, ABCD4, ABCE1, ABCF2, ABCF3, ABHD13, ABHD14A, ABHD14A-ACY1, ABHD14B, ABHD17A, ABHD17B, ABHD4, ABHD8, ABRACL, ABTB2,
ACAA1, ACAD8, ACAD9, ACAP2, ACBD6, ACD, ACIN1, ACO2, ACOT7, ACOX1, ACP2, ACSL3, ACSM3, ACSS2, ACTB, ACTG1, ACTMAP, ACTR1A, ACTR3B, ACTR5, ACTR6, ACY1, ACYP2, ADAM10, ADAM15,
ADAMTS6, ADAR, ADAT2, ADAT3, ADCK1, ADGRE5, ADGRF3, ADIPOR2, ADISSP, ADK, ADNP2, ADORA2A, ADSS2, AEN, AFDN, AFDN-DT, AFF1, AFF4, AFG1L, AGFG1, AGO1, AGO3, AGO4, AGPAT4, AGPAT5,
AGTPBP1, AGTRAP, AHCTF1, AHCY, AHCYL2, AHR, AHSA1, AICDA, AIDA, AIFM2, AIM2, AIRIM, AK2, AKAP10, AKAP11, AKR1A1, AKR7A2, AKT1S1, ALCAM, ALDH16A1, ALDH3A2, ALDH4A1, ALDH6A1, ALG1, ALG2,
ALG8, ALK, ALKBH8, ALS2, AMACR, AMDHD1, AMDHD2, AMN1, AMPD2, ANAPC1, ANAPC10, ANAPC13, ANAPC5, ANAPC7, ANGEL1, ANGPTL6, ANKHD1, ANKHD1-EIF4EBP3, ANKRA2, ANKRD10, ANKRD11, ANKRD12, ANKRD13A, ANKRD24, ANKRD34A,
ANKRD37, ANKRD6, ANLN, ANO9, ANXA2R, ANXA6, AOPEP, AP1AR, AP1S2, AP1S3, AP2A1, AP2B1, AP3D1, AP3M1, AP3M2, AP4B1, AP4M1, AP5M1, AP5S1, AP5Z1, APBB1IP, APBB3, APEX1, APLP2, APOA1,
APOBEC3H, APOL6, APOM, APRT, APTX, ARAP1, ARFGEF2, ARFIP1, ARFRP1, ARHGAP12, ARHGAP15, ARHGAP17, ARHGAP30, ARHGAP45, ARHGDIA, ARHGDIB, ARHGEF12, ARID3B, ARID4A, ARIH1, ARIH2, ARIH2OS, ARL15, ARL2, ARL2-SNX15,
ARL5A, ARL5B, ARMC1, ARMC10, ARMC5, ARMC6, ARMC9, ARMCX2, ARMCX3, ARMCX6, ARMH3, ARPC4, ARPC4-TTLL3, ARPC5, ARRB2, ARRDC3, ARSB, ARSK, ASAP1, ASB2, ASB7, ASGR1, ASNSD1, ASPM, ASPN,
ASPSCR1, ASXL1, ASXL2, ATAD3A, ATF1, ATF3, ATF4, ATF5, ATF6, ATF6B, ATF7IP, ATF7IP2, ATG101, ATG14, ATG16L1, ATG2A, ATG2B, ATG3, ATG4C, ATG5, ATIC, ATL3, ATN1, ATOSA, ATOSB,
ATP2C1, ATP5F1B, ATP5MC1, ATP5MC3, ATP5ME, ATP5MF, ATP5MF-PTCD1, ATP5MG, ATP5PB, ATP5PF, ATP6AP1, ATP6V0A1, ATP6V0B, ATP6V0C, ATP6V0D1, ATP6V0E1, ATP6V0E2, ATP6V1A, ATP6V1C1, ATP6V1D, ATP6V1E1, ATP6V1G1, ATP6V1H, ATP7A, ATPAF2,
ATPSCKMT, ATXN3, AUP1, AURKB, AVL9, AZIN1, B3GALT6, B3GAT3, B3GNT7, B4GALT3, B9D1, B9D2, BABAM1, BABAM2, BAG1, BAG4, BANP, BATF, BATF2, BAX, BAZ1B, BAZ2A, BBIP1, BBLN, BBS1,
BCAS2, BCAS3, BCAT1, BCKDHA, BCL10, BCL2, BCL2L1, BCL2L13, BCL6, BCL7C, BCS1L, BEND6, BET1, BEX4, BFAR, BHLHE40, BIRC2, BIRC6, BKGD, BLK, BLM, BLMH, BLOC1S1, BLOC1S1-RDH5, BLOC1S2,
BLOC1S3, BLTP2, BLZF1, BMAL2, BMF, BMP1, BMP2K, BNIP3L, BOD1, BOLA1, BORCS6, BPHL, BPNT1, BPTF, BRCA2, BRD8, BRI3, BRMS1, BROX, BRPF3, BSG, BTAF1, BTBD1, BTBD7, BTF3,
BTG1, BTN2A1, BTN2A3P, BTN3A1, BTN3A2, BTRC, BUB1, BUB3, BUD31, BYSL, BZW1, C11ORF48, C12orf43, C12orf57, C14orf119, C14orf93, C15orf40, C15orf61, C18orf32, C19orf25, C19orf47, C19orf48P, C19orf53, C1orf174, C1orf185,
C1orf53, C1QTNF4, C1R, C21orf91, C2orf42, C2orf68, C2orf76, C3orf38, C3orf62, C4orf33, C6orf52, C7orf25, C8G, C8orf44, C8orf44-SGK3, C9orf43, C9orf85, CA11, CA13, CA5BP1, CAB39L, CABIN1, CACUL1, CACYBP, CAD,
CAHM, CALM1, CALR, CAMK2D, CAMKK1, CAMLG, CAMSAP1, CAMSAP2, CAMTA1, CAND1, CANX, CAPN10, CAPN2, CAPN7, CAPN9, CAPZA1, CARD8, CARD8-AS1, CARF, CARS1, CASS4, CAT, CATSPERD, CATSPERG, CBFA2T2,
CBFA2T3, CBLL1, CBR1, CBX5, CBX6, CBX8, CBY2, CC2D1B, CCAR1, CCDC107, CCDC110, CCDC124, CCDC141, CCDC142, CCDC167, CCDC171, CCDC18, CCDC25, CCDC28A, CCDC32, CCDC34, CCDC38, CCDC47, CCDC6, CCDC61,
CCDC69, CCDC7, CCDC78, CCDC86, CCDC87, CCDC88B, CCDC88C, CCDC9, CCL3, CCNB1, CCND2, CCND3, CCNG1, CCNG2, CCNL1, CCNT1, CCNYL1, CCP110, CCR6, CCS, CCT4, CCT5, CCT6B, CCT8, CD164,
CD22, CD248, CD27, CD2BP2, CD320, CD33, CD38, CD46, CD48, CD52, CD53, CD63, CD69, CD74, CD79A, CD86, CDC25A, CDC26, CDC37L1, CDC42EP3, CDC42SE1, CDC42SE2, CDC50A, CDCA2, CDCA4,
CDCA8, CDH17, CDIP1, CDIPT, CDK1, CDK12, CDK19, CDK20, CDK2AP2, CDK4, CDK5RAP1, CDK7, CDK9, CDKN2C, CDS2, CDV3, CEACAM1, CEBPB, CEMP1, CENPK, CENPM, CENPN, CENPP, CENPU, CEP104,
CEP120, CEP135, CEP162, CEP170, CEP192, CEP20, CEP250, CEP43, CEP44, CEP57, CEP57L1, CEP63, CEP70, CEP76, CEP85, CEP95, CERS6, CFAP119, CFAP184, CFAP251, CFAP263, CFAP298, CFAP418, CFAP52, CFAP57,
CFAP61, CFAP68, CFAP91, CFDP1, CFL1, CFL2, CFLAR-AS1, CGGBP1, CHAF1A, CHCHD2, CHCHD3, CHCHD5, CHCHD7, CHD1, CHD2, CHD6, CHEK1, CHEK2, CHIC1, CHMP4A, CHMP5, CHORDC1, CHPT1, CHRNA6, CHSY1,
CIAO1, CIAO2A, CIART, CIMAP3, CIPC, CIRBP, CIRBP-AS1, CISD2, CKAP5, CKS2, CLCF1, CLCN3, CLCN6, CLCN7, CLEC17A, CLEC2D, CLECL1, CLIC4, CLIP4, CLK2, CLK4, CLLU1, CLN3, CLN6, CLP1,
CLPB, CLSPN, CLSTN3, CLTC, CMC2, CMSS1, CMTR2, CNDP2, CNNM2, CNOT1, CNOT10, CNOT3, CNOT4, CNPPD1, CNPY3, CNR2, COA6, COA7, COL19A1, COL6A4P1, COMMD10, COMMD3, COMMD3-BMI1, COMMD4, COMMD8,
COMMD9, COPE, COPRS, COPS5, COPS7A, COPS7B, COPZ1, COQ3, COQ4, COQ8A, CORO7, CORO7-PAM16, COX14, COX16, COX20, COX5A, COX7A2L, CPAP, CPEB4, CPLANE2, CPLX2, CPS1, CREB1, CREB3L4, CREBRF,
CREBZF, CRELD1, CRLS1, CRTC1, CRY1, CRY2, CRYGB, CRYZ, CRYZL1, CS, CSDE1, CSF2, CSTB, CSTF2, CSTF3, CTBS, CTCF, CTDSPL2, CTF1, CTIF, CTNS, CTPS2, CTSA, CTSC, CTSD,
CTSS, CTU1, CUL5, CUTA, CWC22, CWC27, CXCR3, CXXC1, CYB5D1, CYB5R3, CYBA, CYBC1, CYP20A1, CYP39A1, CYP4V2, CYTH3, CYTIP, D2HGDH, DACT3, DAD1, DALRD3, DANCR, DARS1, DAZAP1, DAZAP2,
DBF4, DBI, DBP, DCAF1, DCAF11, DCAF13, DCAF8, DCAKD, DCBLD1, DCK, DCLRE1B, DCLRE1C, DCPH1, DCTN4, DCTN5, DCTPP1, DCUN1D4, DDB2, DDIT3, DDIT4, DDR2, DDX10, DDX19A, DDX20, DDX21,
DDX27, DDX39A, DDX3X, DDX42, DDX49, DDX5, DDX52, DDX54, DEAF1, DECR2, DEDD2, DEMA1, DENND2D, DENND4A, DENND4B, DENND5A, DENND5B, DENND6A, DEPDC1, DEPDC5, DERL3, DESI1, DFFA, DFFB, DGCR6L,
DGLUCY, DHCR7, DHDDS, DHPS, DHX30, DHX33, DHX34, DHX35, DHX37, DHX38, DHX58, DIAPH1, DICER1, DICER1-AS1, DIMT1, DIP2B, DIPK1A, DIS3, DKC1, DLD, DLG1, DLG2, DLL3, DLX2, DMAC1,
DMAC2L, DMXL1, DNAAF1, DNAAF19, DNAAF5, DNAI1, DNAJA2, DNAJA3, DNAJB11, DNAJB4, DNAJB9, DNAJC13, DNAJC16, DNAJC2, DNAJC21, DNAJC3, DNAJC4, DNAJC5, DNAJC8, DNASE1L3, DNM2, DNPEP, DNPH1, DOCK8, DOCK8-AS1,
DOHH, DOK3, DOLK, DOLPP1, DPAGT1, DPH1, DPH3, DPM1, DPP3, DPP7, DPP9, DRC3, DRC9, DTNBP1, DTX3, DUS3L, DUSP1, DUSP10, DUSP13B, DUSP16, DUSP2, DUSP22, DUSP23, DUSP28, DUSP3,
DUSP4, DUSP7, DVL2, DXO, DYM, DYRK1A, DYRK1B, DYSF, E2F1, E2F3, EAF2, EARS2, EBNA1BP2, EBP, ECI2, EDEM1, EDEM2, EEF1A1, EEF1B2, EEF1D, EEF2, EEF2K, EEIG2, EFCAB10, EFCAB11,
EFCAB12, EFCAB14, EFCAB7, EFEMP2, EFTUD2, EGLN2, EHD4, EID1, EIF1, EIF1B, EIF2A, EIF2AK3, EIF2B3, EIF2B4, EIF2S1, EIF3A, EIF3B, EIF3F, EIF3K, EIF4A1, EIF4A3, EIF4B, EIF4E, EIF4EBP1, EIF4EBP2,
EIF4ENIF1, EIF4G1, EIF4G3, EIF4H, EIF5, EIF5A2, EIF5B, EIF6, ELAC2, ELAVL3, ELF1, ELN, ELOC, ELP3, EMC10, EMC2, EMC7, EMC9, EME1, EML3, EML4, ENDOD1, ENKUR, ENO1, ENO1-AS1,
ENOX2, EPB41, EPB41L4A-AS1, EPB41L4B, EPC1, EPG5, EPM2AIP1, ERC2-IT1, ERCC1, ERCC2, ERCC6, ERI1, ERLIN1, ERLIN2, ERMP1, ERN1, ERP29, ESCO2, ESD, ESF1, ESPL1, ESYT1, ETF1, ETFB, ETHE1,
ETNK1, ETV2, ETV6, EVI2B, EVL, EWSR1, EXD2, EXOC1, EXOC5, EXOC8, EXOSC3, EXOSC5, EYA3, EZR, FAABTP, FAAP100, FABP5, FAF1, FAF2, FAHD1, FAM117A, FAM133B, FAM13B, FAM161A, FAM168B,
FAM174A, FAM174C, FAM216A, FAM219A, FAM234A, FAM76A, FAM76B, FAM90A10, FAM91A1, FANCF, FANCM, FANK1, FARSA, FARSB, FBN3, FBXL13, FBXL14, FBXL5, FBXO15, FBXO24, FBXO27, FBXO28, FBXO30, FBXO31, FBXO33,
FBXO38, FBXO4, FBXO7, FBXO8, FBXW4, FBXW5, FBXW9, FCMR, FCRLA, FDFT1, FDX2, FDXACB1, FDXR, FEM1A, FEN1, FER, FERRY3, FGD6, FGF2, FGGY, FGL2, FHIP1A, FKBP15, FKBP2, FKBP3,
FKBP5, FKBPL, FLAD1, FLCN, FLII, FLJ13224, FLJ42351, FMC1, FMO4, FMR1, FNDC3B, FNDC8, FNIP1, FNTA, FNTB, FOSB, FOSL1, FOXA3, FOXD2, FOXD3, FOXK2, FOXM1, FOXN3, FOXRED1, FOXRED2,
FRAT2, FREM1, FSD2, FTCDNL1, FTL, FUBP1, FUBP3, FUCA1, FUCA2, FUS, FUT2BP, FUZ, FXR2, FYB2, FZD3, FZR1, G0S2, G3BP1, G3BP2, G6PC3, GAA, GAB2, GABARAP, GABARAPL2, GABPA,
GABRA2, GADD45A, GALC, GALE, GALNS, GALNT18, GALNT4, GALNT6, GALT, GAN, GAPDH, GARIN5A, GARS1, GART, GAS5, GATAD1, GATAD2A, GATB, GATD1, GATM, GBE1, GBF1, GCA, GCH1, GCLM,
GCN1, GCSAM, GDE1, GEM, GEMIN2, GEMIN6, GEMIN7, GEMIN8, GET3, GET4, GFM2, GFOD1, GFOD2, GGA2, GHDC, GHITM, GID4, GIGYF2, GIMAP2, GIMAP4, GIMAP6, GIMAP8, GIPC1, GIT2, GK,
GLA, GLCCI1, GLI1, GLIPR1, GLMP, GLRX, GLRX5, GLS, GLTP, GLYR1, GMFB, GMNN, GMPPA, GMPPB, GNA13, GNAI3, GNB2, GNL2, GNL3, GNPDA1, GNPTAB, GNPTG, GNS, GOLGA2, GOLGA5,
GOLPH3L, GOPC, GORASP1, GOT1, GPAT4, GPATCH2, GPATCH3, GPATCH8, GPBP1, GPC2, GPCPD1, GPN3, GPR132, GPR137C, GPR148, GPR15, GPR157, GPR15LG, GPR176, GPR180, GPR19, GPR32, GPR55, GPR65, GPRASP3,
GPRC5B, GPSM2, GPX1, GRAMD1A, GRIP1, GRK5, GRK6, GRN, GRPEL2, GRWD1, GSAP, GSK3A, GSTO2, GSTP1, GTF2A1, GTF2B, GTF2E1, GTF2E2, GTF2F2, GTF2H1, GTF2I, GTF3A, GTF3C2, GTPBP1, GTSE1,
GTSE1-DT, GUF1, GUSB, GUSBP11, GYG1, H1-2, H1-3, H1-4, H1-5, H2AC11, H2AC12, H2AC14, H2AC15, H2AC16, H2AC17, H2AC18, H2AC20, H2AC21, H2AC4, H2AC6, H2AC7, H2AC8, H2AJ, H2AZ1, H2AZ2,
H2BC11, H2BC12, H2BC13, H2BC14, H2BC15, H2BC17, H2BC20P, H2BC21, H2BC3, H2BC4, H2BC5, H2BC7, H2BC8, H2BC9, H3-3A, H3C1, H3C11, H3C12, H3C2, H3C3, H3C4, H3C7, H3P6, H4C1, H4C11,
H4C12, H4C13, H4C16, H4C2, H4C3, H4C4, H4C5, H4C8, HABP4, HACL2, HADHA, HADHB, HAGH, HAGHL, HAPSTR1, HASPIN, HAUS4, HAUS5, HBP1, HCFC1R1, HCFC2, HCG11, HCG18, HCLS1, HCST,
HDAC2, HDAC4, HDAC5, HDAC6, HDGFL2, HDLBP, HEATR1, HEATR3, HECTD1, HECTD3, HELQ, HEMK2, HERC1, HERC5, HERPUD1, HERPUD2, HES4, HEXA, HEXA-AS1, HEXIM1, HIBADH, HIF1A, HIF1A-AS2, HIGD2A, HINFP,
HINT3, HIRIP3, HLA-E, HLTF, HM13, HMBS, HMG20A, HMGB1, HMGCL, HMGCS1, HMGN1, HMGN2, HMGN4, HMGN5, HMGXB3, HMMR, HMOX1, HMOX2, HMSD, HNRNPA1, HNRNPA1P10, HNRNPA3, HNRNPAB, HNRNPC, HNRNPD,
HNRNPF, HNRNPH2, HNRNPLL, HNRNPM, HNRNPUL1, HOMEZ, HOTAIRM1, HOXA1, HOXA7, HOXB4, HOXB7, HOXC10, HOXC13, HOXC4, HOXC5, HOXC6, HOXC9, HPD, HPS1, HPS3, HPS4, HPS5, HRAS, HSCB, HSD11B1L,
HSD17B14, HSDL1, HSF2, HSF2BP, HSP90B1, HSPA4, HSPA8, HSPA9, HSPBAP1, HSPH1, HTATIP2, HTRA2, HYI, ICAM1, ICAM2, ICAM5, ICMT, ID1, ID2, IDH3B, IER5, IFI30, IFI6, IFIT5, IFITM2,
IFNGR1, IFRD1, IFRD2, IFT140, IFT25, IFT38, IFT43, IFT52, IFT70A, IGF2BP3, IGF2R, IGFLR1, IKBKB, IKBKG, IKZF3, IL10RA, IL17A, IL2RB, IL4I1, ILF2, ILF3, IMMT, IMP4, INF2, ING4,
INKA2, INO80, INO80E, INPP4A, INPP5B, INSIG1, INSR, INTS6, INTS6L, INTU, IP6K1, IPO4, IPO7, IQCB1, IQGAP2, IRAG2, IRF2BP2, IRF9, ISG20, ISOC2, ISX, ISY1, ISY1-RAB43, ITFG1, ITFG2,
ITGAL, ITGB3BP, ITPK1-AS1, ITPKB, ITPR1, ITSN1, IWS1, JADE1, JAK1, JAKMIP1, JMJD6, JMJD8, JMY, JPT2, JUNB, KANSL1L, KAT5, KAT6A, KAT7, KATNAL1, KATNB1, KAZALD1, KBTBD2, KCMF1, KCNJ18,
KCNJ2, KCNQ1OT1, KCTD20, KCTD5, KCTD9, KDM2B, KDM3A, KDM3B, KDM4A, KDM4B, KDM4C, KDM5C, KDM6A, KDM6B, KDM8, KEAP1, KGD4, KHDRBS1, KHSRP, KIAA0513, KIAA0586, KICS2, KIDINS220, KIF13B, KIF16B,
KIF20A, KIF20B, KIF24, KIF2A, KIF2C, KIF3B, KIFC2, KL, KLC4, KLF12, KLF16, KLF6, KLHDC10, KLHDC3, KLHDC8A, KLHL12, KLHL20, KLHL21, KLHL22, KLHL24, KLHL28, KLHL5, KLKP1, KLLN, KMT2E,
KNTC1, KPNA3, KPNA4, KPNB1, KRCC1, KRR1, KYAT3, KYNU, L2HGDH, L3MBTL2, LACTB2, LAMP1, LAMTOR1, LAMTOR3, LAMTOR4, LANCL1, LAP3, LAPTM4A, LAPTM4B, LARP1, LBH, LBR, LCK, LCMT1, LCMT2,
LCP1, LCP2, LEMD3, LENG1, LENG9, LEO1, LGALS17A, LGALS8-AS1, LIG3, LIG4, LILRB1, LIMD1, LIN37, LIN52, LIN54, LIN7B, LINC00235, LINC00324, LINC00339, LINC00426, LINC00467, LINC00471, LINC00485, LINC00494, LINC00612,
LINC00652, LINC01465, LINC01816, LINC02909, LINS1, LIPT1, LIX1L, LMAN2, LMAN2L, LMBRD1, LMLN, LMNB1, LMTK2, LNPEP, LNPK, LNX2, LOC100129917, LOC100130451, LOC100131289, LOC100132111, LOC100132356, LOC100270804, LOC100272217, LOC100287015, LOC100287042,
LOC100289230, LOC100289361, LOC100505658, LOC100506023, LOC100506083, LOC100506713, LOC100506746, LOC100506801, LOC100506804, LOC100507250, LOC100507462, LOC100630918, LOC153684, LOC256880, LOC283710, LOC284009, LOC284023, LOC284837, LOC285484, LOC286059, LOC339803, LOC391322, LOC440600, LOC63930, LOC642846,
LOC643770, LOC646626, LOC648987, LOC652276, LOC653486, LOC728730, LOC728743, LOC729506, LOC730101, LONP1, LPAL2, LPIN2, LPXN, LRCH3, LRCH4, LRG1, LRP10, LRP8, LRPPRC, LRRC28, LRRC34, LRRC37A3, LRRC41, LRRC42, LRRC56,
LRRC58, LRRC8D, LRRN3, LRRTM3, LRTOMT, LSG1, LSM1, LSM5, LSM6, LSM7, LSP1, LTAP1, LTBP4, LTN1, LUC7L2, LUZP1, LY86, LY9, LYG2, LYL1, LYPLAL1, LYRM7, LYSMD1, LYSMD2, LZTFL1,
LZTS2, M6PR, MAD2L1, MAFF, MAFG, MAFG-AS1, MALAT1, MAML2, MAMSTR, MAN1B1, MANEA, MAP1LC3B, MAP1LC3B2, MAP2K1, MAP3K10, MAP3K11, MAP3K14, MAP3K7CL, MAP4K1, MAP4K3, MAPDA, MAPK1, MAPK13, MAPK3, MAPK7,
MAPRE1, MARCHF6, MARCHF7, MARCHF8, MARCKS, MARF1, MARK2, MARS2, MARVELD2, MAST3, MAT2A, MATCAP2, MAX, MAZ, MBD2, MBD5, MBD6, MBIP, MBNL1, MBTD1, MCCC1, MCCC2, MCEE, MCM2, MCM4,
MCM7, MCM8, MCOLN1, MCPH1, MCRIP1, MCU, MCUR1, MDC1, MDN1, ME1, MEA1, MED11, MED13, MED18, MED20, MED24, MED26, MED27, MED28, MEGF9, MEPCE, METAP1D, METTL16, METTL23, MFAP1,
MFNG, MFSD1, MFSD11, MFSD12, MFSD6, MGA, MGAT2, MGC72080, MGLL, MGME1, MGRN1, MGST3, MIAT, MICOS13, MICU1, MIDN, MIEF2, MIEN1, MIF, MIF4GD, MIGA2, MIMS1, MINDY1, MINDY2, MIOS,
MIPEP, MIR10A, MIR1207, MIR1260B, MIR128-1, MIR1282, MIR1292, MIR1322, MIR141, MIR142, MIR148A, MIR1538, MIR1539, MIR181A2HG, MIR191, MIR200C, MIR214, MIR22HG, MIR2861, MIR3120, MIR3143, MIR3153, MIR3175, MIR3178, MIR3190,
MIR3191, MIR3193, MIR320C1, MIR3609, MIR3652, MIR3660, MIR378D2, MIR3912, MIR3917, MIR3925, MIR3928, MIR3939, MIR3960, MIR425, MIR4273, MIR4278, MIR4442, MIR4449, MIR4462, MIR4471, MIR4482, MIR4493, MIR4515, MIR4521, MIR4530

Gene list: NFE2
nuclear factor, erythroid 2.  (NCBI Entrez Gene Database, 4778)
Link: http://www.ncbi.nlm.nih.gov/gene/4778
